lateral plasma membrane (GO:0016328)
Rattus norvegicus, miEAA, GO Annotations indirect mature

microRNAs (6):
- rno-miR-1-3p
- rno-miR-15b-5p
- rno-miR-16-5p
- rno-miR-195-5p
- rno-miR-200a-3p
- rno-miR-214-3p
